GO term: R8 cell fate specification
Species: Drosophila melanogaster
Database: Gene Ontology annotations
Description: The process in which a cell becomes capable of differentiating autonomously into an R8 cell in an environment that is neutral with respect to the developmental pathway; upon specification, the cell fate can be reversed.
Identifier: GO:0045464
Parent terms: is a photoreceptor cell fate specification; part of R8 cell fate commitment
Aspect: biological process
Evidence codes: IEA electronic annotation; IMP mutant phenotype

Genes annotated directly (19):
- kibra (kibra): involved in, IMP PMID:22055343
- put (punt): involved in, IMP PMID:28853393
- dpp (decapentaplegic): involved in, IMP PMID:28853393
- tkv (thickveins): involved in, IMP PMID:28853393
- daw (dawdle): involved in, IMP PMID:28853393
- Smox (Smad on X): involved in, IMP PMID:28853393; IEA
- sav (salvador): involved in, IMP PMID:16143107
- Mad (Mothers against dpp): involved in, IMP PMID:28853393; IEA
- hpo (hippo): involved in, IMP PMID:16143107
- Actbeta (Activin-beta): involved in, IMP PMID:28853393
- gbb (glass bottom boat): involved in, IMP PMID:28853393
- Fur2 (Furin 2): involved in, IMP PMID:28853393
- l(2)gl (lethal (2) giant larvae): involved in, IMP PMID:22055343
- amon (amontillado): involved in, IMP PMID:28853393
- Mer (Merlin): involved in, IMP PMID:22055343
- wts (warts): involved in, IMP PMID:16143107
- tld (tolloid): involved in, IMP PMID:28853393
- melt (melted): involved in, IMP PMID:16143107; IMP PMID:22055343
- myo (myoglianin): involved in, IMP PMID:28853393
